Corynebacterium kroppenstedtii DSM 44385: curated Gene Ontology annotations
Source: UniProt-GOA
Evidence codes: ISS sequence or structural similarity

glycerol kinase activity (molecular function, GO:0004370)
- glpK (Glycerol kinase): enables, ISS

glycerol metabolic process (biological process, GO:0006071)
- glpK: involved in, ISS
